maoa
Homo sapiens, Harmonizome dataset GeneRIF Biological Term Annotations

monoamine oxidase A. This gene is one of two neighboring gene family members that encode mitochondrial enzymes which catalyze the oxidative deamination of amines, such as dopamine, norepinephrine, and serotonin. Mutation of this gene results in Brunner syndrome. This gene has also been associated with a variety of other psychiatric disorders, including antisocial behavior. Alternatively spliced transcript variants encoding multiple isoforms have been observed. [provided by RefSeq, Jul 2012] (NCBI Entrez Gene Database, 4128)

Set type: biological term
Association: gene-biological term associations from literature-supported statements describing functions of genes
Measurement: association by literature curation

Genes (28):
- ALDH2 (aldehyde dehydrogenase 2 family member)
- AOC3 (amine oxidase copper containing 3)
- COMT (catechol-O-methyltransferase)
- CYP2A6 (cytochrome P450 family 2 subfamily A member 6)
- DBH (dopamine beta-hydroxylase)
- DRD2 (dopamine receptor D2)
- DRD4 (dopamine receptor D4)
- ESRRA (estrogen related receptor alpha)
- ESRRB (estrogen related receptor beta)
- ESRRG (estrogen related receptor gamma)
- GNB3 (G protein subunit beta 3)
- HTR1A (5-hydroxytryptamine receptor 1A)
- HTR2A (5-hydroxytryptamine receptor 2A)
- IL6 (interleukin 6)
- LTA (lymphotoxin alpha)
- MAOA (monoamine oxidase A)
- MAOB (monoamine oxidase B)
- MAPK14 (mitogen-activated protein kinase 14)
- MIR22 (microRNA 22)
- MTHFR (methylenetetrahydrofolate reductase)
- NOS3 (nitric oxide synthase 3)
- PRKN (parkin RBR E3 ubiquitin protein ligase)
- SLC6A2 (solute carrier family 6 member 2)
- SLC6A3 (solute carrier family 6 member 3)
- SLC6A4 (solute carrier family 6 member 4)
- TFAP2B (transcription factor AP-2 beta)
- TPH1 (tryptophan hydroxylase 1)
- TPH2 (tryptophan hydroxylase 2)
